Organism: Homo sapiens
Source: Harmonizome dataset DISEASES Text-mining Gene-Disease Association Evidence Scores
Set type: disease
Association: gene-disease associations from automated text-mining of biomedical literature
Measurement: association by text-mining

Genes (10):
PSME2, SECTM1, TNFAIP6, GBP1, STAB2, GCH1, CARD17P, STAT1, TNFSF10, CRP

Set: ulceroglandular tularemia
A tularemia that results_in painful regional lymphadenopathy and an ulcerated skin lesion. (Human Disease Ontology, DOID_11990)
